# hsa-miR-1226

Organism: Homo sapiens
Source: Harmonizome dataset TargetScan Predicted Conserved microRNA Targets
Set type: microRNA
Association: target gene-microRNA associations predicted using conserved miRNA seed sequences
Measurement: association by computational motif search

microRNA 1226. microRNAs (miRNAs) are short (20-24 nt) non-coding RNAs that are involved in post-transcriptional regulation of gene expression in multicellular organisms by affecting both the stability and translation of mRNAs. miRNAs are transcribed by RNA polymerase II as part of capped and polyadenylated primary transcripts (pri-miRNAs) that can be either protein-coding or non-coding. The primary transcript is cleaved by the Drosha ribonuclease III enzyme to produce an approximately 70-nt stem-loop precursor miRNA (pre-miRNA), which is further cleaved by the cytoplasmic Dicer ribonuclease to generate the mature miRNA and antisense miRNA star (miRNA*) products. The mature miRNA is incorporated into a RNA-induced silencing complex (RISC), which recognizes target mRNAs through imperfect base pairing with the miRNA and most commonly results in translational inhibition or destabilization of the target mRNA. The RefSeq represents the predicted microRNA stem-loop. [provided by RefSeq, Sep 2009] (NCBI Entrez Gene Database, 100302232)

Genes (311):
MAMLD1, RASA1, GGCT, PLCXD3, HYCC2, WDR5, ATP2A2, RRP1B, CREBBP, NRAS, IER2, MARCHF9, PTDSS1, LUZP6, RIMKLB, TMEM98, MTPN, MED13L, CNIH3, THRAP3, DCLK3, PHC2, SEPTIN3, KIF13B, PDIK1L,
TRAF5, DIPK2B, GOLPH3L, DVL3, HOXA3, SKA2, SYNC, CCDC50, KY, FOSB, VASH1, SLC25A45, ELAVL3, TM7SF3, FBXO11, TFEC, MAU2, NAA50, MUC1, SNX13, MLIP, MOCS1, PTPMT1, NANOS2, SAP130,
TRIM33, DLG2, KCNMA1, NRP1, CAST, JPT1, GCSH, SOX5, UACA, SFTA3, NFIA, ATXN7L3, AAMP, INSR, YBX3, IL11RA, ATXN7L3B, IL10RB, LMTK1, PURB, IRF2BPL, MORF4L2, ARMH3, PHC1, CDC42,
ZFAND3, OGT, MORF4L1, ZMYM3, OSBPL3, GPAT4, IGF2R, LINC02694, HOXD3, MEOX1, MAT2A, PBX1, NXPH3, TSC22D3, LINC03040, MAP4K4, CPEB4, ANKRD40, AQP5, AFF2, FAM168B, SERINC1, MPDU1, TRIM66, NUP160,
CTSV, CTDSPL, RAB15, SBK1, UPF3B, TSPAN14, CAMK2G, RCAN2, TRAM2, ATG2B, FBXW7, OXSR1, PLSCR3, GNPNAT1, CTNS, AGPAT3, SPTBN4, XXYLT1, PPP6R2, TUSC2, LMO3, RAPGEF2, RBM24, GPR26, NRIP1,
FAM185A, QKI, OSBP2, LASP1, NFYB, OTUB1, NR2C2, CCND3, SLC25A22, IGFBP5, HMGN2, CHMP6, ZNF524, MMP28, ERC1, KBTBD13, ELN, SLC35F6, ZFPM2, CBX3, MED1, PPFIBP1, RYBP, SRSF7, C1GALT1,
RPS6KB1, ZNF512, CHEK1, ABHD5, LAMA4, FAM53C, SYNGR1, UCK2, SOCS7, XPNPEP3, PCDHGB1, PCDHGA2, PCDHGB2, PCDHGA3, UBN2, ELF4, PCDHGA1, GTPBP1, PCDHGA7, PCDHGA4, PCDHGA5, PCDHGA9, PCDHGC5, PCDHGC4, PCDHGB7,
PCDHGB3, PCDHGA8, PCDHGC3, PCDHGB6, PCDHGA11, PCDHGA12, PCDHGB5, PCDHGA10, PCDHGB4, PCDHGA6, NPAS3, VPS25, ST3GAL6, ULK2, TMEM255A, CHST11, TMED10, ZKSCAN8, SHISAL1, TFDP1, POLR2J3, PPM1A, HDAC5, SDC3, CCND2,
SELENOH, KCNJ12, ONECUT2, IRF2BP2, ASPNAT, BCL2L1, HAPSTR1, TMEM250, SLC6A17, CBFA2T2, MIPOL1, WDTC1, ZNF276, KALRN, UBXN7, AACS, ENGASE, GAB3, SERBP1, ANKRD52, PIM2, CACNA2D2, EML6, KCNJ11, FBXO40,
NODAL, TRPM6, AKAP6, SEPTIN5, PPP6R1, CAVIN1, AMMECR1, GPCPD1, SCMH1, B4GALNT1, ACVR1B, LSAMP, NFYA, ZMIZ1, EPPIN, SIDT2, CNBP, FGF9, CHAD, FAM120C, STX1B, PTOV1, PITPNA, FMN1, BEND4,
IPO7, ADCY5, BSDC1, DCX, EEIG1, SPIN1, WDR45B, GPR62, LZTS3, MARK2, TET3, ENAH, POU2F2, FZD2, NDRG4, DAAM2, CRTAP, CTDSP2, DCUN1D3, TBC1D24, MAFG, SYT7, KCNN3, ARHGAP26, SLITRK4,
ADRA2A, NFATC3, ADGRG1, CALU, TRABD2B, DACH1, TMEM260, ZNF24, RANBP10, RGS6, APBA1, ZC3H7B, B4GALT1, PPM1E, DPYSL5, MEGF9, TTYH3, PHF21A, ATP11A, PPARGC1B, PRELP, DCTN5, AGO1, ZNRF1, LRRC55,
SHROOM3, ITPRIPL2, FBXW2, PACSIN1, TANC2, MDGA1, VAX1, HIF1AN, PLEKHM3, MIEF1, CCDC97

Link: http://www.targetscan.org/cgi-bin/targetscan/vert_70/targetscan.cgi?mirg=hsa-miR-1226
